Organism: Arabidopsis thaliana
Source: Gene Ontology annotations
Aspect: biological process
Evidence codes: IMP mutant phenotype; TAS traceable author statement

Genes annotated directly (5):
- NRAMP4 (natural resistance associated macrophage protein 4): acts upstream of or within, TAS PMID:11500563
- NRAMP3 (natural resistance-associated macrophage protein 3): acts upstream of or within, TAS PMID:11500563
- AT5G06370 (NC domain-containing protein-like protein): acts upstream of or within positive effect, IMP PMID:27335453
- NRAMP1 (natural resistance-associated macrophage protein 1): acts upstream of or within, TAS PMID:11500563
- ABCG40 (pleiotropic drug resistance 12): acts upstream of or within, IMP PMID:15923333

GO term: lead ion transport
The directed movement of lead (Pb) ions into, out of or within a cell, or between cells, by means of some agent such as a transporter or pore.
Identifier: GO:0015692
Parent terms: is a metal ion transport
